hsa-miR-181d
Homo sapiens, Harmonizome dataset TargetScan Predicted Nonconserved microRNA Targets

Link: http://www.targetscan.org/cgi-bin/targetscan/vert_70/targetscan.cgi?mirg=hsa-miR-181d
Set type: microRNA
Association: target gene-microRNA associations predicted using nonconserved miRNA seed sequences
Measurement: association by computational motif search

Genes (441):
LCTL, SLC38A11, CPOX, HRH1, ZNF844, ZNF140, MUC7, TMEM87B, TAF1A, NR3C1, PRPF18, PSRC1, ADAM28, TMEM45A, CDKN3, UBE2D1, BBS7, GANC, DARS1, THOC7, POMC, ZNF439, AHCTF1, ANKUB1, KIAA0825,
RFC1, TPRX1, PEX13, GPRIN3, TNK1, HDIP1, TREML4, IL25, DYNC2H1, ZSCAN23, PARP11, LEFTY2, RAB3GAP1, OGFRL1, ETFBKMT, SYT16, DCLK3, SSB, AK9, SS18L2, ACSM2B, AKT3, ZNF14, ZNF823, PCDHA1,
TIA1, ZNF559, KLLN, PRLR, PPP5D1P, HYAL4, EMB, DDX60L, TMEM242, HEATR3, OR51E2, NSUN7, DHX29, MORC3, NELFA, ITGA2, ZNF479, ATF1, ZNF781, G2E3, SVIP, HAO1, ARHGEF38, SPP1, PTPN22,
TET2, NUDT19, CHMP2B, ZNF83, KCTD3, MICU3, TMEM14A, CD1E, SPTLC1, DCN, GPR83, ZNF266, EYS, PRR27, DGKH, TAF5L, DIRAS3, HLTF, KHDC1, IFT57, SULT1C2, SRI, STARD4, SLC22A15, ZNF382,
ZNF326, ARL5B, IFNA4, BOLL, RBIS, OOSP2, IFNA17, CTNNA1, CFAP300, CDCA4, MRPS35, RAB3IP, TGFBRAP1, LPCAT2, PURG, PLET1, ZNF217, SAMD12, HSD3B1, AASDHPPT, NDUFAF4, TNFSF4, SLC3A1, ZNF229, GTF2H2,
MELK, ZNF563, DPPA3, ASPH, TMEM87A, ZFP91, MS4A1, EXOC5, KMO, BAG2, LIG4, H2AZ2, ZSWIM2, CD48, TNFSF11, ZNF700, VBP1, ACYP1, BANK1, RIOX2, OXGR1, ZFAND4, SAMD9L, MRPL13, MDH1B,
DNAH8, FKBP1A, TECRL, ZNF780B, FHAD1, PAK6-AS1, OCIAD1, DDX3Y, NLRP8, C1orf50, NOTCH4, WASHC5, ANKEF1, ZNF44, VCY1B, EFS, CEP120, PSMC2, ZNF277, VCY, SLC22A3, DISC1, ASAH2, ZNF124, FPR3,
ZNF626, BCLAF3, CCDC25, YPEL1, ARAP2, ZNF594, RUFY2, C11orf87, AIRIM, ZNF441, SYNE1, TSPAN8, TMEM131, KRABD4, IPO7, SLC5A9, RPAP2, NANP, SLC25A32, PHF20L1, MATN3, ZNF799, ZNF181, COXFA4L3, ZMYM1,
THUMPD3, DNAJB14, CEP41, CALCRL, PNRC2, PET117, VPS13A, BBIP1, PSG11, IFT81, FAS, ZNF850, TTF1, ZNF283, BCHE, LAMA1, ZNF510, GSTCD, RNF115, ZBTB2, CCDC144NL, TNFAIP6, FBXO5, PER3, COQ2,
TGFBI, TMEM123, C19orf12, PCID2, CFAP161, INPP4A, OSBPL2, CLDN10, GTSE1, LTV1, CCDC88C, DPY19L1, CDKN2AIP, PPP1R3C, GTF2H2C, INPP4B, VCAM1, TADA1, BMP2K, CAPRIN1, SPATS2L, CREB3, PABPC5, ZNF443, TOM1L1,
PSG9, DMGDH, PROM2, IL22RA2, MAGEA4, TCERG1, VCX3A, VCX3B, WDR36, MLLT10, CLEC3A, MTMR1, IL2, ABHD13, CYB561D1, PPP2R5C, MFSD8, VCX2, CARF, GOLGA6L10, ST6GALNAC3, CETN3, SLC5A8, MYH15, ITPR2,
GJB6, VCX, NEK2, COIL, XPNPEP3, CFAP47, RASSF6, MAP2K4, SEMA3C, NCR2, PSG3, MTARC2, TAS2R20, IL1RAP, EXOC2, RGPD1, STEAP4, B3GALT1, ZNF677, PSG5, PRH2, SLC4A8, BRAP, GOLGA6L9, USH2A,
CD46, ZNF780A, LAS1L, MTX2, ONECUT2, ZNF674, WDR33, ABCA13, CCDC14, PLSCR5, LAMP2, CSF2RB, HSF2, PSPC1, AGT, SPOCK1, GOLGA8B, SCOC, HK2, DLGAP1, GOLGA8A, C12orf56, GIMAP1, TMEM26, NRAS,
MTAP, MIA2, SUCLG2, PLG, FRMD8, LEPR, CLVS1, PGPEP1L, AFG1L, AASS, PLA2G4A, PRRG4, ALDH9A1, CLDN8, ZNF454, IRF8, EREG, FRMD7, POLR1F, SH2D4A, CYP11B1, PCNX4, CNOT4, KRTAP4-5, GALNT3,
MED20, CDS1, PUDP, RFC3, GPATCH11, GP5, ZNF440, MRPS16, ZNF20, TP63, MTUS1, TMEM33, ACP1, ZNF575, SMIM18, CCT8L2, SNX5, DCLK1, PAM, FAM3B, TUBAL3, AKAP4, CNTNAP3, STX7, SELENOT,
SLC35G2, FUCA1, TAP2, ZNF268, SEC16B, KDELR3, PCGF3, PCNP, USO1, REPS2, SORD, LRRFIP1, CNTNAP4, TRPC6, PTPDC1, CADPS2, IMPG1, TSPYL4, SMLR1, IFT74, KL, DSE, PLAC8, ACAD8, FAM47B,
TBC1D32, WIF1, FBXO34, PDE5A, NTS, PLXNC1, PF4V1, ALG10, DDX52, LANCL2, ERMAP, TMPRSS11BNL, RRP15, GLDN, OTUD1, PLD1, PRR20C, PRR20B, CD302, NEMP1, C5orf47, SYNRG, CALHM4, PRR20A, CLTRN,
GTPBP3, PDZD11, PRR20D, PRR20E, HOXD3, PAXBP1, CAMK2D, CCAR1, ASTN1, NUFIP1, PRSS16, TMA16, TRDMT1, ACMSD, ZXDC, LY75-CD302
